Organism: Homo sapiens
Source: Harmonizome dataset HPO Gene-Disease Associations
Set type: phenotype
Association: gene-phenotype associations by mapping disease genes to disease phenotypes
Measurement: association by data aggregation

Genes (45):
AARS2, AIMP1, ALG1, ALPL, AMT, BOLA3, CNTN1, COG6, CRTAP, DCX, DLL3, DNM1L, DNM2, DOLK, DPM2, FARS2, GCSH, GDF5, GLB1, GLDC, GLUL, ITGA6, ITGB4, LAMA3, LAMB3,
LAMC2, LIPA, LTC4S, MRPS22, MYO5B, NRAS, PEX16, PEX26, PEX3, PEX6, PIGA, PRPS1, PSAP, RBM8A, RMND1, SCO2, SUOX, TSEN54, TUFM, VPS33B

Gene list: death in infancy
Death within the first 24 months of life. (Human Phenotype Ontology, HP_0001522)
Link: http://compbio.charite.de/hpoweb/showterm?id=HP:0001522
